Gene list: Mitochondrial genetic disorders
Species: Homo sapiens
Database: Enrichr library Rare Diseases AutoRIF ARCHS4 Predictions
Set type: genes associated with a disease
Resource: https://amp.pharm.mssm.edu/geneshot/

Genes (200):
ACP2, KIAA2013, GAK, SERPIND1, SLC22A7, C6, SERPINA4, SPR, MAOB, USP19, KNG1, C3, SERPINC1, APOH, RER1, PGM1, PLEKHM2, ACSS2, PAH, PEPD, ALDH2, PCYT2, WDR81, ESRRA, RAB35,
SDF4, ORM1, SLC2A2, UPF1, OGFR, INF2, CEBPB, APH1A, F2, ANAPC2, CTSZ, CEBPA, ITIH1, C4B, SERPINA1, USF2, C4A, MAN2B1, ACO2, PPP6R2, RETSAT, SUCLG2, SLC39A14, PSAP, HAO1,
PRKACA, MLXIPL, MAT1A, ALB, ZDHHC5, TAOK2, SMG5, SLC39A7, PRODH2, ARHGEF10L, GJB1, RAB5C, TMEM63B, GLUD1, GRINA, ITIH3, SQSTM1, MOGS, SEPHS2, MGAT4B, TJP2, TNIP1, ILRUN, MFN2, PCK2,
CLPTM1, SERPINF1, COQ8A, DNM2, STBD1, C1QC, ANG, APOC4-APOC2, FGL1, RP5-966M1.6, AGPAT3, ANXA11, LDHD, NAGLU, CHMP4B, FBXW5, P4HB, ARHGEF11, OTC, AKT1S1, IL13RA1, FLII, AGPAT2, APOC1, TF,
BSG, SLC27A4, VTN, OGDH, MTARC2, SLC66A2, CREG1, NOP9, SQOR, HEXB, SLC38A3, DPP7, CYP2C9, CRAT, FTCD, CTSA, SLC4A2, ASGR2, ALDH4A1, FASTK, SLC38A10, SHMT1, FURIN, EPHX1, TMBIM1,
GRN, CD81, MST1, CERS2, MGAT1, SELENOP, ABCD1, C8A, HADHB, TRIP10, RXRA, LAMP1, TPCN1, ACSM5, SLC22A1, ACY1, MAPKAPK2, PLG, SEC16B, BCAP31, CTSD, TICAM1, CPB2, HSD17B6, KIF1C,
TOM1, LONP1, GPT, ADI1, PPIF, GAA, PACSIN3, AP1B1, GLYCTK, ISOC2, ACAA1, NFE2L1, ITIH4, NR1I2, HPN, PC, ADIPOR2, POR, MINK1, CAPNS1, SERPINF2, RAB20, TMEM127, OSGIN1, ASL,
CFB, NUCB1, C2, CLCN7, ACSL1, TMT1A, AGXT, H6PD, BCL3, AMBP, FCGRT, HPR, TMEM37, CLUH, F11, CYP27A1, ORM2, TBC1D9B, ACADVL, HPD, HGD, CD68, PROC, TST, NR1H3
